# PAN complex (GO:0031251)

Organism: Mus musculus
Source: miEAA, GO Annotations indirect mature

microRNAs (4):
- mmu-miR-324-3p
- mmu-miR-340-5p
- mmu-miR-362-5p
- mmu-miR-758-3p
